Organism: Homo sapiens
Source: miEAA, miRTarBase mature

microRNAs (2):
hsa-miR-93-5p, hsa-miR-331-3p

microRNA set: HPS1
